# negative regulation of erythrocyte differentiation

Organism: Rattus norvegicus
Source: Gene Ontology annotations
Aspect: biological process
Evidence codes: IEA electronic annotation; ISO sequence orthology; ISS sequence or structural similarity

Any process that stops, prevents, or reduces the frequency, rate or extent of erythrocyte differentiation.

Genes annotated directly (11):
- Hoxa5 (homeo box A5): involved in, ISO
- Hspa9 (heat shock protein family A (Hsp70) member 9): involved in, ISS; IEA; ISO
- Klf13 (KLF transcription factor 13): involved in, ISO
- Ldb1 (LIM domain binding 1): involved in, IEA; ISO
- Lmo2 (LIM domain only 2): involved in, ISO
- Mafb (MAF bZIP transcription factor B): involved in, IEA; ISO
- Stat5a (signal transducer and activator of transcription 5A): acts upstream of or within, ISO
- Stat5b (signal transducer and activator of transcription 5B): acts upstream of or within, ISO
- Ypel4 (yippee-like 4): acts upstream of or within, ISO
- Zfp36 (zinc finger protein 36): involved in, ISS; ISO
- Zfp36l1 (zinc finger protein 36, C3H type-like 1): involved in, ISS; ISO

Identifier: GO:0045647
Synonyms: down regulation of erythrocyte differentiation; down-regulation of erythrocyte differentiation; downregulation of erythrocyte differentiation; negative regulation of RBC differentiation; negative regulation of red blood cell differentiation
Parent terms: is a negative regulation of myeloid cell differentiation; is a regulation of erythrocyte differentiation
Regulates: negatively regulates erythrocyte differentiation
